Gene list: misfolded or incompletely synthesized protein catabolic process (GO:0006515)
Species: Caenorhabditis elegans
Database: WormEnrichr library GO Biological Process GeneRIF
Set type: genes linked to the term through PubMed papers that mention both

Genes (31):
atfs-1, cdc-48.1, chn-1, clpp-1, cox-5B, cpl-1, crim-1, daf-16, daf-28, daf-7, dct-17, dnj-27, haf-1, hlh-1, hpl-2, hsp-12.2, hsp-90, ire-1, jamp-1, mdt-15, mev-1, nuo-6, octr-1, pgp-3, png-1,
rad-23, slc-25A37, sma-9, sod-1, tdp-1, vps-41
